# NONMMUG011204

Organism: Mus musculus
Source: miEAA, NPInter mature

microRNAs (12):
mmu-miR-142a-3p, mmu-miR-153-3p, mmu-miR-154-5p, mmu-miR-28a-5p, mmu-miR-344d-3p, mmu-miR-344e-3p, mmu-miR-376b-3p, mmu-miR-379-5p, mmu-miR-410-3p, mmu-miR-411-3p, mmu-miR-425-5p, mmu-miR-758-3p
